postsynaptic neurotransmitter receptor internalization
Rattus norvegicus, Gene Ontology annotations

A receptor-mediated endocytosis process that results in the internalization of a neurotransmitter receptor from the postsynaptic membrane endocytic zone into an endocytic vesicle.

Identifier: GO:0098884
Synonyms: postsynaptic neurotransmitter receptor endocytosis
Parent terms: is a vesicle-mediated transport in synapse; is a regulation of postsynaptic membrane neurotransmitter receptor levels; is a neurotransmitter receptor internalization; is a postsynaptic endocytosis
Aspect: biological process
Evidence codes: EXP inferred from experiment; IBA biological aspect of ancestor; IDA direct assay; IEA electronic annotation; IEP expression pattern; IMP mutant phenotype; ISO sequence orthology; NAS non-traceable author statement

Genes annotated directly (12):
- Ap2b1 (adaptor related protein complex 2 subunit beta 1): involved in, EXP (occurs in glutamatergic synapse; occurs in cerebral cortex) PMID:17289840; IDA (occurs in glutamatergic synapse; occurs in cerebral cortex) PMID:17289840; IMP (occurs in glutamatergic synapse; occurs in cerebral cortex) PMID:17289840; NAS (occurs in glutamatergic synapse; occurs in cerebral cortex) PMID:17289840; 2 more
- Ap2m1 (adaptor related protein complex 2 subunit mu 1): involved in, EXP (occurs in glutamatergic synapse; occurs in cerebral cortex) PMID:17289840; IDA (occurs in glutamatergic synapse; occurs in cerebral cortex) PMID:17289840; IMP (occurs in glutamatergic synapse; occurs in cerebral cortex) PMID:17289840; IBA; 2 more
- Ap2s1 (adaptor related protein complex 2 subunit sigma 1): involved in, EXP (occurs in glutamatergic synapse; occurs in cerebral cortex) PMID:17289840; IDA (occurs in glutamatergic synapse; occurs in cerebral cortex) PMID:17289840; IMP (occurs in glutamatergic synapse; occurs in cerebral cortex) PMID:17289840; NAS (occurs in glutamatergic synapse; occurs in cerebral cortex) PMID:17289840
- Ap3m1 (adaptor related protein complex 3 subunit mu 1): involved in, IBA; ISO
- Caly (calcyon neuron-specific vesicular protein): involved in, ISO
- Eps15 (epidermal growth factor receptor pathway substrate 15): involved in, IDA (occurs in glutamatergic synapse; occurs in hippocampal formation) PMID:25023288; IEP (occurs in glutamatergic synapse; occurs in hippocampal formation) PMID:25023288; IMP (occurs in glutamatergic synapse; occurs in hippocampal formation) PMID:25023288
- Myo6 (myosin VI): involved in, ISO
- Rab11fip5 (RAB11 family interacting protein 5): involved in, ISO
- Rab5a (RAB5A, member RAS oncogene family): involved in, IDA (occurs in glutamatergic synapse; occurs in hippocampal formation) PMID:15629704; IMP (occurs in glutamatergic synapse; occurs in hippocampal formation) PMID:15629704
- Rab5al1 (Rab5a, member RAS oncogene family-like 1): involved in, IDA (occurs in glutamatergic synapse; occurs in hippocampal formation) PMID:15629704; IMP (occurs in glutamatergic synapse; occurs in hippocampal formation) PMID:15629704
- Sh3glb2 (SH3 domain-containing GRB2-like endophilin B2): involved in, IDA (occurs in glutamatergic synapse; occurs in hippocampal formation) PMID:26776730; IEP (occurs in glutamatergic synapse; occurs in hippocampal formation) PMID:26776730; IMP (occurs in glutamatergic synapse; occurs in hippocampal formation) PMID:26776730
- Tmub1 (transmembrane and ubiquitin-like domain containing 1): involved in, IDA PMID:18665261
